Transcription factor: HSF4 (heat shock transcription factor 4)
Species: Homo sapiens
Database: ChEA3 tissue library, adipose
Content: genes co-expressed with the factor in samples of this tissue

Co-expressed genes (300):
SNRNP70 SH3GLB2 SH2B1 PRR14 KAT2A ENGASE TAF1C MTMR9LP CDK10 AKAP17A TNFRSF14 CHRD SPSB3 NPEPL1 ZMIZ2 CENPT RGS11 KIFC2 NOXA1 NEIL1 SDR39U1 TBC1D17 PHF1 WASH6P CPLX1
LENG8 UCKL1 FAM229A PLA2G6 APBB3 FAM193B MYO15B ARRDC1 NPDC1 EGFL8 BCAM EPOR TRIP10 ARHGAP33 INO80E TUBG2 INPP5E NRBP2 SIGIRR AC255361.1 TEPSIN RGL2 LGI4 MAN2C1 TMEM259
SAP25 MBD6 LCAT CDC37 PILRB MZF1 GIGYF1 PLA2G4B FHIP2B TUBGCP6 QTRT1 LIMS2 WASH2P SCARF1 GSDMD EXD3 RHOT2 PNPLA7 PNPLA2 TINAGL1 MLXIPL NXF1 CHKB PKN3 NSUN5P1
WASH3P FBXL6 HDAC10 GDPD3 BGLAP RAB11B SYVN1 CROCC DCST2 MED15 MAP3K11 CIMAP1B ARHGEF1 FRS3 PRICKLE4 RASIP1 EGFL7 SH3GL1P3 TNK2 TMEM74B ARHGAP4 PCED1A CDK9 USF2 SOD3
ACBD4 TNS2 TMUB2 CCS NSUN5P2 ALS2CL VPS28 NPIPA1 DNAJB2 FLOT1 CLK2 CCNL2 PARP10 MAPK8IP3 TBCD SIN3B CLDN5 TESK1 EML3 HECTD3 CYGB HIP1R PLD2 CDK11B CRTC2
ABTB1 ADCY4 NHERF2 KANK3 PACS2 SH2D3C LZTR1 HDAC6 COL18A1 VEGFB SEMA3B ULK1 FCGRT SHC2 MAP3K6 CDK11A PALM FAM156B CRIP2 TNFSF12 GABBR1 WASH7P ZFTRAF1 TLE2 IFFO1
MAPK3 NISCH ZNF358 LYL1 RNPEPL1 CRACR2B YPEL3 GDPD5 GJA4 FO538757.1 ZNF276 SCNN1D IRF3 ZSCAN18 FADS3 INF2 DDAH2 TRIM47 C1QTNF4 PLEKHG5 RAD9A SLC12A7 CXXC1 TYK2 STARD3
SPNS2 LTBP4 SEMA5B ADAMTS10 RHPN1 RP4-800G7.2 JMJD7-PLA2G4B PNKP ADM5 JAG2 KIF26A VWA1 ULK3 MUM1 PRKD2 EXOC3L1 HCG4P11 SSH3 FBXO44 HAPLN2 LZTS2 RP11-5A19.5 PTP4A3 CCDC154 ESAM
TMEM198B LRCH4 DUS1L ARHGAP27 DENND4B HID1 RALGDS AC009336.19 SLC25A28 ZNF692 ZDHHC8 C2CD4C GET4 PIDD1 SRRT HSPA12B GRK2 MLLT6 MATCAP1 AVPR2 EGLN2 DGAT1 PIGZ CBFA2T3 RFNG
YBX2 TCIRG1 CSNK1E HDAC7 MTA1 TYMP HOOK2 MMP28 PRSS36 ATG4B TTLL3 ZNF316 SHFL PIM3 TBKBP1 GLI4 TCF7L1 TNFRSF25 INTS11 CLASRP CYBC1 JUP ABHD17A DPP7 RARRES2
PLVAP TLE5 NBEAL2 PPP1R12C DXO TNFRSF18 YJEFN3 FAAH IGSF8 SORBS3 GDI1 RP11-274B21.3 STPG3 CPSF1 TMEM175 ROBO3 SLC25A29 CLEC4GP1 SYNGR2 CORO7 CFD TSC2 FBRSL1 YJU2B DGKZ
CDK5RAP3 MUS81 DCAF15 CCM2L GTPBP6 AC138969.4 HSPB6 ZNF76 MINK1 RAPGEF3 DOCK6 TSPAN4 GGA3 MOB2 USHBP1 LIPE NUCB1 SLC2A4RG SFSWAP PI4KAP2 VIPR1 DAB2IP PYROXD2 PTPN18 IDUA
